Disease: cerebellar dysfunction, impaired intellectual development, and hypogonadotropic hypogonadism
Species: Homo sapiens
Database: GenCC gene-disease validity submissions
Identifier: MONDO:0859229

Genes (1):
- PRDM13 (PR/SET domain 13): limited (autosomal recessive, Ambry Genetics); limited (unknown, Labcorp Genetics (formerly Invitae)) PMID:29878067; strong (autosomal recessive, PanelApp Australia) PMID:30710461 PMID:34730112
